Gene set: NCI-H1792
Species: Homo sapiens
Database: Harmonizome dataset Klijn et al., Nat. Biotechnol., 2015 Cell Line Gene Mutation Profiles
Description: disease: adenocarcinoma (lung primary) (Cell Line Ontology, CLO_0008019)
Set type: cell line
Association: gene-cell line associations by mutation of gene in cell line
Measurement: single nucleotide polymorphism by microarray

Genes (86):
TMEM64 SYDE2 KDM4C MEGF10 ARID1B EPS15L1 CREB5 SACS CCNT2 FASTKD4 CROCC TBL2 TTC38 PIGO GATA3 CSNK2A3 PHKB UBR4 JCAD SOS2 NAV3 PTGR3 UBAC1 ZNF282 EPCAM
ZNF275 MAP1A NUP42 TOP2B SRRM2 CENPE PDSS2 SIK1 ZNF687 PTPRS EP400 TSHZ1 PRKAR2B ANKIB1 PRKD2 AK5 ATP5ME KIF11 CACNB1 RNF25 ADAMTSL4 ZNF800 CSNK2A1 KRAS PIP4K2A
TBC1D24 ARHGEF10L TLNRD1 RPS6KA6 SNX13 H2AJ TLR4 GDI2 KEAP1 MTCL2 NVL MANEA RBM38 DMAP1 SLC10A4 NUCB1 DMGDH SESTD1 SEMA3D GNL3L YJU2 FHL2 WDR11 TULP3 NUP58
SPG11 PRPF8 LUC7L HMG20B DNAH14 PPP1R9A OXCT1 GTF3C4 EXOSC6 SLC18B1 SS18
